# negative regulation of branching involved in lung morphogenesis

Organism: Mus musculus
Source: Gene Ontology annotations
Aspect: biological process
Evidence codes: IEA electronic annotation; ISO sequence orthology

Any process that decreases the rate, frequency, or extent of the process in which a highly ordered sequence of patterning events generates the branched structures of the lung, consisting of reiterated combinations of bud outgrowth, elongation, and dichotomous subdivision of terminal units.

Genes annotated directly (1):
- Tnf (tumor necrosis factor): involved in, IEA; ISO

Identifier: GO:0061048
Parent terms: is a negative regulation of multicellular organismal process; is a regulation of branching involved in lung morphogenesis; is a negative regulation of morphogenesis of an epithelium
Regulates: negatively regulates epithelial tube branching involved in lung morphogenesis
